Organism: Homo sapiens
Source: Enrichr library Rummagene signatures
Set type: gene sets mined from supplementary tables of open-access papers
Resource: https://rummagene.com/

Labelled down (124):
C2CD5, CENPH, KIF23, TPX2, DUT, MMS22L, MAD2L1, MYBL1, CDC6, MIS18BP1, ANLN, INCENP, FBXO5, DLGAP5, CIP2A, NCAPG2, KIF18B, RRM1, CKAP2, OIP5, CHTF18, ESCO2, MELK, SMC2, PARPBP,
AURKB, BLM, DBF4, SACK1D, CDCA3, LIN9, PIMREG, CDCA2, SPC24, CCNB1, FANCD2, TTK, ECT2, PHF6, WDHD1, FIGNL1, AURKA, CKAP2L, ASF1B, BUB1B, TMPO, CDCA5, CENPE, KIF20A, POLA1,
NUSAP1, TRIP13, HAUS6, UHRF1, BUB1, CCNA2, PLK4, MRE11, GCNT1, PRR11, CEP55, KIF15, TROAP, GEN1, CENPA, CKS1B, CDCA8, CLSPN, CDC7, SKA1, SPC25, GLUL, STMN1, RAD51AP1, SHCBP1,
IQGAP3, SMC4, SKA3, SASS6, KIF20B, FANCI, ZWILCH, PBK, NCAPG, FOXM1, CDK1, CDC20, GINS2, CDC25C, NUF2, KIF14, NDC1, CENPI, CCNB2, ASPM, LBR, RACGAP1, CHAF1A, VRK1, KIF18A,
ATAD2, NCAPH, KIF2C, CAVIN2, ERCC6L, NEK2, PLK1, PRC1, BORA, DDIAS, CDCA7L, MKI67, CENPF, CDKN3, KNTC1, BIRC5, PRIM2, UBE2C, LMNB1, HMMR, BRCA1, KIF22, PRIM1, TACC3

Gene list: PMC5787275-13227 2018 91 MOESM6 ESM.xlsx-Sheet1-Jointly Down-Regulated Following Ectopic Expression
Study: PMC5787275
